Disease: Lafora disease 1
Species: Rattus norvegicus
Database: Rat Genome Database disease ontology annotations
Description: A Lafora disease that has material basis in homozygous or compound heterozygous mutation in the EPM2A gene on chromosome 6q24.
Identifier: DOID:0070660
Synonyms: EPM2A; EPM2A-related condition; MELF1; myoclonic epilepsy of Lafora 1; progressive myoclonic epilepsy 2A
Parent terms: is a Lafora disease
Evidence codes: ISO sequence orthology

Genes annotated directly (2):
- Epm2a (EPM2A glucan phosphatase, laforin): ISO from OMIM; ISO from ClinVar PMID:10932264
- Nhlrc1 (NHL repeat containing E3 ubiquitin protein ligase 1): ISO from ClinVar PMID:12958597
